neurodevelopmental disorder with regression, abnormal movements, loss of speech, and seizures
Xenopus laevis, Alliance of Genome Resources disease annotations

A neurodegenerative disease that is characterized by neurodevelopmental regression that became apparent between 2 and 10 years of age after normal early development in most patients, although a few had mild early delays and that has material basis in heterozygous mutation in the IRF2BPL gene on chromosome 14q24.

Identifier: DOID:0081327
Synonyms: NEDAMSS
Parent terms: is a neurodegenerative disease; is a epilepsy; is a Neurodevelopmental Disorders
Evidence codes: IEA electronic annotation

Associated genes (2):
- irf2bpl.S (interferon regulatory factor 2 binding protein-like S homeolog): implicated via orthology, IEA based on IRF2BPL (Hsa)
- irf2bpl.L (interferon regulatory factor 2 binding protein-like L homeolog): implicated via orthology, IEA based on IRF2BPL (Hsa)
